Transcription factor: Sox5 (SRY (sex determining region Y)-box 5)
Organism: Mus musculus
Source: TFLink, small- and large-scale evidence

Targets (20):
- Atxn7l2 (ataxin 7-like 2)
- Btf3l4 (basic transcription factor 3-like 4)
- Catsper1 (cation channel, sperm associated 1)
- Chchd3 (coiled-coil-helix-coiled-coil-helix domain containing 3)
- Etv6 (ets variant 6)
- Fbxl19 (F-box and leucine-rich repeat protein 19)
- Ifi204 (interferon activated gene 204)
- Ing4 (inhibitor of growth family, member 4)
- Nfkbib (nuclear factor of kappa light polypeptide gene enhancer in B cells inhibitor, beta)
- Nlk (nemo like kinase)
- Notch4 (notch 4)
- Pthlh (parathyroid hormone-like peptide)
- Rrp15 (ribosomal RNA processing 15 homolog)
- Sorbs2 (sorbin and SH3 domain containing 2)
- Sox10 (SRY (sex determining region Y)-box 10)
- Sox5 (SRY (sex determining region Y)-box 5)
- Spag6 (sperm associated antigen 6)
- Tmem161a (transmembrane protein 161A)
- Txndc12 (thioredoxin domain containing 12 (endoplasmic reticulum))
- Zscan2 (zinc finger and SCAN domain containing 2)
